Organism: Mus musculus
Source: miEAA, NPInter precursor

microRNAs (1):
- mmu-mir-222

microRNA set: NONMMUG014172
